Organism: Homo sapiens
Source: DSigDB
Evidence: text mining of abstracts

Genes named with it (47):
- ETFB (electron transfer flavoprotein subunit beta): PMID 20572035, 20572035, 21233674, 20716165, 21664646
- WDR19 (WD repeat domain 19): PMID 20664940, 20572035, 21233674, 20716165, 21664646
- CDH2 (cadherin 2): PMID 22789454, 20664940, 24395346, 24395346, 20572035, 21233674
- CDKN2A (cyclin dependent kinase inhibitor 2A): PMID 24607493, 21113787, 22791410, 22791410, 20572035, 21233674
- BDNF-AS (BDNF antisense RNA): PMID 23918351, 20686454, 24184538, 20691671, 24503118, 24518228
- KRT6B (keratin 6B): PMID 20106501, 23709654, 20840854, 23964900, 19766642, 19766642
- TRAPPC9 (trafficking protein particle complex subunit 9): PMID 22048878, 22366644, 21600629, 22389292, 23417861, 22539857
- INS (insulin): PMID 20530744, 20530744, 24915520, 24915520, 23608617, 22859309
- TP53 (tumor protein p53): PMID 23764082, 24213463, 21822945, 24607493, 23221719, 20840854
- POLD4 (DNA polymerase delta 4, accessory subunit): PMID 24709040, 20564223, 24445073, 22911670, 22431068, 20493931
- PRDX2 (peroxiredoxin 2): PMID 23226356, 21617941, 24429593, 24429593, 24204683
- MMP2 (matrix metallopeptidase 2): PMID 22962598, 22917644, 22859309, 22612367, 23418360
- APP (amyloid beta precursor protein): PMID 21878106, 21878106, 19954954, 22103431, 20154710
- EGFR (epidermal growth factor receptor): PMID 23573284, 20416294, 23399805, 22581265, 23796561, 21078436
- VIPR1 (vasoactive intestinal peptide receptor 1): PMID 21875465, 20572035, 21233674, 19766642, 19766642, 20716165
- MAP3K1 (mitogen-activated protein kinase kinase kinase 1): PMID 23018815, 20386016, 24706815, 21519026, 21148749, 21813464
- RNASEH2A (ribonuclease H2 subunit A): PMID 23174265, 23174265, 22311347, 19653276, 19653276, 21874531
- MMP7 (matrix metallopeptidase 7): PMID 20572035, 21233674, 20716165, 21664646, 21664646
- MYC (MYC proto-oncogene, bHLH transcription factor): PMID 23568548, 21933022, 21628402, 22659736, 24388362, 21874531
- TSC1 (TSC complex subunit 1): PMID 21367515, 21078436, 21987623, 20638106, 21813464, 21813464
- PTEN (phosphatase and tensin homolog): PMID 21078436, 23133538, 23845703, 21042725, 24607493, 21113787
- EPHB2 (EPH receptor B2): PMID 20083167, 20233289, 23790495, 24877898, 21481306, 23317802
- FGF13 (fibroblast growth factor 13): PMID 20439714, 21878106, 24878958, 22903848, 20458746
- STAT3 (signal transducer and activator of transcription 3): PMID 23589310, 23133538, 24023012, 20687222, 24394543, 22614117
- PTK2B (protein tyrosine kinase 2 beta): PMID 21849797, 24554412, 23109250, 23500889, 20572035, 22417847
- IL6 (interleukin 6): PMID 21849797, 24287143, 23538726, 22087578, 20687222, 20687222
- ABCA1 (ATP binding cassette subfamily A member 1): PMID 23232940, 20836753, 21928417, 22965193, 23860959, 19158114
- PPARG (peroxisome proliferator activated receptor gamma): PMID 20860935, 22581265, 23417861, 21148749, 24089228, 24429593
- SGSM3 (small G protein signaling modulator 3): PMID 22411554, 22237807, 19158114, 20060287, 21878106, 22539857
- BCL2L1 (BCL2 like 1): PMID 24055032, 24280934, 24574782, 20652971, 22190165
- VEGFA (vascular endothelial growth factor A): PMID 22411554, 21928417, 23989302, 21494763, 24119769, 23480207
- TAS2R63P (taste 2 receptor member 63, pseudogene): PMID 23316365, 21330471, 24306956, 20347502, 23709654, 22389381
- COG3 (component of oligomeric golgi complex 3): PMID 21864203, 23398453, 22011734, 23211289, 20531415, 23970782
- MAPK3 (mitogen-activated protein kinase 3): PMID 21468590, 23790495, 22129618, 23174265, 20207813, 22561619
- MTOR (mechanistic target of rapamycin kinase): PMID 22389381, 24510654, 24493623, 21813464, 22843885, 21454801
- GFAP (glial fibrillary acidic protein): PMID 22050961, 20493931, 22875918, 20226181, 23707980, 23707980
- GPSM3 (G protein signaling modulator 3): PMID 23774611, 19657371, 21870853, 21053958, 24853618, 21243405
- TNF (tumor necrosis factor): PMID 20044880, 24287143, 23538726, 22875918, 23499695, 22659736
- ERBB2 (erb-b2 receptor tyrosine kinase 2): PMID 24213463, 24306956, 19856307, 21989899, 22885469
- CASP3 (caspase 3): PMID 23559643, 20003127, 19748164, 22648547, 23867830, 23221719
- DDR2 (discoidin domain receptor tyrosine kinase 2): PMID 24837988, 24824078, 24824078, 24824078, 24306956, 24306956
- HRAS (HRas proto-oncogene, GTPase): PMID 22302684, 22581265, 19158114, 22952903, 20197396, 22658382
- NSG1 (neuronal vesicle trafficking associated 1): PMID 22549178, 22025467, 20664940, 24594363, 20572035, 21233674
- BCL2 (BCL2 apoptosis regulator): PMID 22984629, 22739985, 20003127, 23417861, 24737943, 22648547
- KDR (kinase insert domain receptor): PMID 22539090, 22539090, 23845703, 21098323, 19766642
- EGF (epidermal growth factor): PMID 21878106, 22499242, 23422093, 24055032, 21613411, 22097302
- AURKB (aurora kinase B): PMID 23018815, 24623782, 20944555, 23709654, 22917644, 20003127

Compound: TETRACHLOROETHYLENE
